Phenotype: ionic stress resistance: decreased (sodium chloride)
Species: Saccharomyces cerevisiae S288C
Database: Saccharomyces Genome Database phenotype annotations
Parent terms: is a ionic stress resistance: decreased

Genes whose perturbation gives this phenotype (40):
- THR4 (threonine synthase THR4): null, classical genetics, similar results seen with LiCl (0.05 M) PMID:20305002
- RPS29B (40S ribosomal protein uS14 RPS29B): reduction of function, large-scale survey, mutant allele is a precise deletion of the intron PMID:22000012
- CKA2 (casein kinase 2 catalytic subunit CKA2): null, classical genetics PMID:16607517
- HOG1 (mitogen-activated protein kinase HOG1): null, systematic mutation set PMID:17568771; null, classical genetics PMID:22882253
- ARG82 (inositol polyphosphate multikinase): null, classical genetics PMID:11956213
- VPS34 (phosphatidylinositol 3-kinase VPS34): null, classical genetics, similar phenotype observed with 4mM ZnCl2 PMID:20043226
- YPK1 (serine/threonine protein kinase YPK1): null, systematic mutation set PMID:17568771
- CKA1 (casein kinase 2 catalytic subunit CKA1): null, classical genetics PMID:16607517
- RPL32 (60S ribosomal protein eL32 RPL32): reduction of function, large-scale survey, mutant allele is a precise deletion of the intron PMID:22000012
- COS3 (Cos3p): null, classical genetics PMID:14718542; overexpression, classical genetics PMID:14718542
- ERV14 (cornichon family protein): null, classical genetics PMID:26440927
- SOD2 (superoxide dismutase SOD2): null, classical genetics PMID:17575910
- RPL36A (60S ribosomal protein eL36 RPL36A): reduction of function, large-scale survey, mutant allele is a precise deletion of the intron PMID:22000012
- HPM1 (protein-histidine N-methyltransferase): null, classical genetics, YPD PMID:35609787
- POG1 (Pog1p): null, homozygous diploid PMID:23800735
- CCH1 (calcium channel protein CCH1): null, classical genetics PMID:12084723
- HOM6 (homoserine dehydrogenase): null, classical genetics, similar results seen with LiCl (0.05 M) PMID:20305002
- URA3 (orotidine-5'-phosphate decarboxylase): reduction of function, classical genetics PMID:26116212
- CKB1 (casein kinase 2 regulatory subunit CKB1): null, classical genetics PMID:16607517
- SAC1 (phosphatidylinositol-3-phosphatase SAC1): null, classical genetics PMID:22882253
- KCS1 (inositol polyphosphate kinase KCS1): null, classical genetics PMID:11956213
- BDF1 (chromatin-binding protein BDF1): null, classical genetics PMID:23452060
- SHP1 (protein phosphatase regulator SHP1): null, classical genetics PMID:20028335
- SCH9 (serine/threonine protein kinase SCH9): null, systematic mutation set PMID:17568771
- REF2 (RNA-processing protein REF2): null, classical genetics PMID:20028335
- MID1 (Mid1p): null, classical genetics PMID:12084723
- CKB2 (casein kinase 2 regulatory subunit CKB2): null, classical genetics PMID:16607517
- RPL18A (60S ribosomal protein eL18 RPL18A): reduction of function, large-scale survey, mutant allele is a precise deletion of the intron PMID:22000012
- RPL33A (60S ribosomal protein eL33 RPL33A): reduction of function, large-scale survey, mutant allele is a precise deletion of the intron PMID:22000012
- TPD3 (protein phosphatase 2A structural subunit TPD3): null, classical genetics, similar phenotype observed with 10mM MnCl2 and 4mM ZnCl2 PMID:20043226
- SIS2 (phosphopantothenoylcysteine decarboxylase complex subunit SIS2): null, classical genetics PMID:7565698
- PMP3 (Pmp3p): null, classical genetics PMID:23416056
- THR1 (homoserine kinase): null, classical genetics, similar results seen with LiCl (0.05 M) PMID:20305002
- RPP1B (ribosomal protein P1 RPP1B): reduction of function, large-scale survey, mutant allele is a precise deletion of the intron PMID:22000012
- ZUO1 (zuotin): null, classical genetics PMID:17242366
- GVP36 (Gvp36p): null, classical genetics PMID:18156177
- RIM21 (Rim21p): null, classical genetics PMID:16524906
- CRZ1 (DNA-binding transcription factor CRZ1): null, classical genetics PMID:23416056
- MCK1 (serine/threonine/tyrosine protein kinase MCK1): null, classical genetics PMID:23416056
- CKS1 (cyclin-dependent protein kinase regulatory subunit CKS1): null, classical genetics PMID:15467473
